# MEIS1 (Meis homeobox 1)

Organism: Homo sapiens
Source: ChEA3 tissue library, liver
Content: genes co-expressed with the factor in samples of this tissue

Co-expressed genes (300):
MED12L, NT5C3A, CAVIN2, ENKUR, DYTN, AKAP19, MLH3, RGS10, RGS18, WHAMMP2, PPBPP2, LGALS12, GNG11, P2RY12, ATL1, FAM81B, ACRBP, NEXN, PIP4P2, PXT1, DAPP1, ZNF438, DDX11L1, TRAPPC3L, SCFD2,
PDE6H, NT5C3AP1, SH3BGRL, TMEM40, DNM3, MAP3K7CL, CCDC175, KIF28P, E2F6P4, TPT1P4, GLYATL1P1, BEND2, BANK1, RP11-1180F24.1, TM6SF1, H2AC6, PIP4K2A, GUCY1B1, NAT8B, FRMD3, TLR5, RD3L, RP11-142C4.4, TUBA8, PTP4A2P2,
GP1BA, GRAP2, LMOD3, ZNF185, PTCRA, EFHC2, RAP2B, MAX, PF4, METTL21EP, LIMS1, INKA1, ZNF271P, TUBB1, AGBL5, SLC18A2, RP11-628J14.1, GP9, MORC1, MMD, TNNC2, TLK1, GPR55, C12orf76, GNG8,
RARRES2P4, RSU1, STMP1, SNN, AP000705.8, PVALB, RP11-142C4.5, SPX, STON2, CD226, CXCR2P1, SMIM5, ELOVL7, ARMC3, VN1R110P, RP11-578F21.9, SVIP, NRGN, RP11-420K14.3, HSPB3, AC007906.1, PLEKHA8P1, ANKDD1B, CMTM5, MPIG6B,
ALOX12, SBSPON, ACCSL, AL356053.1, SKAP2, RRM2P3, GLYATL1P2, LY6G5C, RNF212B, GP6, WHAMMP3, RGS6, RP3-370M22.8, KIF2A, RUFY1, CPNE5, F13A1, CCL5, ANKRD55, RP11-550F7.1, PRKAR2B, PCDHGA10, MTURN, CTD-3214H19.16, ZNF365,
PRUNE1, OST4, TRAPPC2, DDX11L16, PLAAT1, RPL23AP37, PRR29, CCT6A2P, RP11-420K14.2, TRBV7-5, LY6G6F, PSTPIP2, HACD4, SRSF6, MARCKSL1P2, PCP2, AC093616.4, TREML1, TP53TG3D, OR2B2, SEC14L5, AP1S2, ASS1P1, PRTFDC1, GGTA1P,
TRPC2, CLK3P2, LANCL3, OR2B6, YPEL5, CNST, GP5, DAB2, AP003068.18, SH3BGRL2, CCT6A3P, SELP, PCMTD1, CYP2F2P, DNAH12, ARHGAP18, TMEM91, BPIFB3, SLA2, CFAP161, NIFKP3, SLFN14, SNAP23, GSTM5, TBPL1,
TTC33, MARCHF2, SMPD4P1, SCLT1, GLYATL2, CABP5, H3C10, ARL6IP5, BEX3, MFSD1, MBNL1, RP11-368N21.1, STX7, SCGB1C2, MPL, PDCD10, RP11-179A10.2, WFDC3, ESAM, RAB37, TMSB15A, LGALSL, ZFAND1, PRIMPOL, GP1BB,
DRC7, FO538757.2, ARHGEF9, MYZAP, VCL, TRBV28, PTGS1, PCNP, TRAPPC1, CETN4P, CATSPER1, LSMEM1, JSRP1, INKA2, AC006509.7, M1AP, MIR1199, SLC8A3, DADB-110M10.7, XXBAC-BPG32J3.19, RP1-34B20.4, GSTA6P, NCBP2L, LOXHD1, TMEM140,
CDH20, TREML3P, DDX11L9, CRBN, TNFSF4, GLA, RPA1, FYB1, OVOS2P, RAB27B, SLC6A4, GNAZ, FAM30C, MCEMP1, MSANTD3-TMEFF1, TRBV7-2, CARD19, DDX11L2, DGKG, SPANXN4, IL25, ITGA2B, ARHGAP6, SIX3, PELI2,
RABGAP1L, AF146191.1, TRBV7-4, P2RX1, TXNL4B, UIMC1, TRBV5-4, PTPN18, BBOF1, HNRNPA1P40, C6orf62, CARD16, UBXN11, RPL37AP1, GRM6, OR6R1P, CMTM2, SCGB1C1, CMTM1, POC1B, ACSBG1, ARMCX6, CCDC7, VEPH1, NDUFAF4P3,
FTH1P20, PPBP, ITGB3, ARPC1B, RP11-203M5.6, CKLF-CMTM1, PF4V1, HTR2A, TSC22D1, PTGES3L, TMEM50A, KCNA3, MTPN, PGBD4P1, LY6G6E, OR2L13, ZGLP1, OXTR, CMAHP, LEPROT, LYPLAL1, PLCH1, RAB31, PDGFC, EMC3
